# Chronic small plaque psoriasis

Organism: Homo sapiens
Source: DisGeNET, all sources
Class: Disease or Syndrome

Score 0.1 to 0.3 (3):
IL17A IL37 IL23A

Score below 0.1, mostly text-mined (79):
TNF, CDKN2A, CDKN2D, F9, REG1A, IL22, H3P13, HLA-C, AOC1, AZU1, CD6, EDN1, HDLBP, IFNG, IL9, IL10, JAK1, SHBG, SLBP, STAM2, IL17RA, OPTC, HEBP1, SUCO, MIR146A,
AGER, AGT, FAS, CLDN3, CSF2, CYP1A2, CYP2C19, CYP2C9, CYP2D6, CYP3A4, ACE, FABP2, GJB2, CXCR3, GSTM1, HLA-G, IL1A, IL1B, IL12B, IL18, IRAK1, KNG1, RPSA, LTA, MIF,
MMP2, MTHFR, OAT, SERPINB2, PI3, MAPK1, PSMD7, TSPAN31, TRBV20OR9-2, TGFA, TP63, TNFSF10, ARHGEF2, XPR1, RABEPK, LANCL1, EBNA1BP2, DKK1, CD244, NANS, IL36G, IL21, CARD14, IL17F, OR2AG1,
PSORS1C1, ARMH1, H3P28, H3P10

UMLS: C0406317
